# 25728006

Organism: Homo sapiens
Source: miEAA, miRBase Pubmed precursor

microRNAs (3):
hsa-mir-11399, hsa-mir-11400, hsa-mir-11401
